Gene set: PMC7667664 F2
Species: Homo sapiens
Database: Enrichr library PFOCR Pathways 2023
Study: PMC7667664
Set type: genes read from a pathway figure of a published paper
Resource: https://pfocr.wikipathways.org/

Genes (13):
EPO, CD36, MFGE8, TNF, NFKB1, ADAM17, GAS6, LRP1, RHOA, MERTK, ADAM9, PPARG, CD47
